Organism: Aspergillus nidulans FGSC A4
Source: Gene Ontology annotations
Aspect: molecular function
Evidence codes: IEA electronic annotation

Genes annotated directly (1):
- ANIA_06526 (leucine--tRNA ligase NAM2): enables, IEA

GO term: pre-mRNA intronic binding
Binding to an intronic sequence of a pre-messenger RNA (pre-mRNA).
Identifier: GO:0097157
Synonyms: pre-messenger RNA intronic binding; pre-mRNA intron binding
Parent terms: is a pre-mRNA binding
